Hepatitis A
Homo sapiens, Harmonizome dataset DisGeNET Gene-Disease Associations

A viral infectious disease that results_in inflammation located_in liver, has_material_basis_in Hepatitis A virus, which is transmitted_by ingestion of contaminated food or water, or transmitted_by direct contact with an infected person. The infection has_symptom fever, has_symptom fatigue, has_symptom loss of appetite, has_symptom nausea, has_symptom vomiting, has_symptom abdominal pain, has_symptom clay-colored bowel movements, has_symptom joint pain, and has_symptom jaundice. (Human Disease Ontology, DOID_12549)

Link: https://www.disgenet.org/browser/0/1/0/C0019159
Set type: disease
Association: gene-disease associations curated from genetic association studies
Measurement: genetic association by data aggregation from genome-wide association and other genetic association studies

Genes (415):
ABCB1, ABCB11, ABCB4, ABCB5, ABCB6, ABCC2, ACE, ACOT7, ACTB, ACTBL2, ACTG1, ACTG2, ADA, ADAM17, ADIPOQ, AFP, AGRP, AGT, AHI1, AHR, AHSA1, AIMP2, AIRE, AKR1D1, ALB,
ALDH1L1, ALDH2, AMELY, APBA2, APC, APOA2, APOA4, APOB, APOE, ARC, ARFGEF1, ARHGAP24, ARHGEF5, ARID2, ARTN, ATG7, B2M, BBC3, BCAR1, BCHE, BCL2, BCL6, BIRC5, BIRC7, BRD2,
BTNL2, CALR, CASP3, CAT, CCDC88A, CCL16, CCL2, CCL4, CCL4L1, CCL4L2, CCNE1, CCR2, CCR4, CD1D, CD200, CD24, CD274, CD4, CD58, CD5L, CD68, CD81, CD99, CDKN1A, CDKN2A,
CDKN2B, CDSN, CLDN1, CLDN3, CLDN7, CLOCK, CLTC, CLU, CNOT3, COL11A2, COL15A1, COLGALT2, COMMD1, COMP, COX8A, CPA4, CREB1, CRK, CRLF1, CRNKL1, CRP, CSE1L, CSF3, CTLA4, CTNNB1,
CTNND1, CUX1, CXCL10, CXCL11, CXCL14, CXCL2, CXCL8, CXCL9, CXCR3, CYP19A1, CYP27A1, CYP2B6, CYP2C19, CYP2C9, CYP2E1, DCTN4, DDX18, DDX3X, DDX56, DHX58, DLAT, DMBT1, DPP4, ECHS1, EIF4E,
EMB, EPCAM, EPHA1, EPHX1, ERBB2, ERVW-1, ESM1, ESR1, ESRRB, EXT1, F10, F2, F8, FAS, FBL, FGL2, FHL5, FKBP11, FLNA, FLT3LG, FLT4, FOXP3, FTO, FUT8, G6PD,
GABPA, GGTLC1, GJA1, GLI2, GOLM1, GOLPH3, GORASP1, GPC3, GPR39, GPT, GRAP2, GSPT1, GSR, GSTK1, GSTM1, GSTP1, GSTT1, GTF2H1, HAS1, HAS3, HAVCR1, HAVCR2, HFE, HGF, HIF1A,
HLA-A, HLA-C, HLA-DQA1, HLA-DRB1, HLA-G, HMGB1, HNRNPA1, HNRNPA2B1, HPGDS, HSPA5, ICOS, IFIH1, IFNA1, IFNA13, IFNA2, IFNB1, IFNG, IFNL1, IFNL3, IGF1, IGF2BP1, IGFBP7, IL10, IL11, IL12B,
IL13, IL15, IL17A, IL17C, IL17D, IL17RE, IL18, IL18BP, IL1A, IL1B, IL1RN, IL2, IL21, IL22, IL23A, IL27, IL2RA, IL33, IL34, IL37, IL4, IL5, IL6, IRF1, IRS1,
ISG20, ITGAL, IVNS1ABP, JAK2, JUN, JUNB, KDM6B, KHDRBS1, KIF1B, KIR2DS1, KIR3DL2, KLHL1, KLRB1, KLRC1, KLRC4-KLRK1, KLRK1, KRT18, KRT20, KRT23, KRT7, LAG3, LAMP3, LDLR, LEF1, LEP,
LEPR, LGALS1, LGALS3, LGALS9, LOC102724197, LSAMP, LTBP2, LTBR, MAPK1, MAPK14, MAPK8, MARCKS, MAS1, MAVS, MDM2, MEFV, MERTK, MGMT, MICA, MLH1, MLKL, MRC1, MS4A1, MSC, MT-CO2,
MT-CYB, MTHFR, MTTP, MYC, MYCN, MYDGF, MYOM2, NAMPT, NAT2, NBAS, NCAM1, NCKIPSD, NDUFA13, NELFE, NFE2L2, NGF, NLRP3, NOD2, NOS2, NR0B2, NR3C2, NSG1, NTSR1, NUP62, OGG1,
OPN1SW, OPRM1, OXA1L, PAEP, PARP1, PARP2, PCSK1, PDCD1, PDLIM5, PGAM5, PHB1, PIGR, PKD2L1, PLP2, PML, POLDIP2, PON1, POSTN, POTEF, POTEM, PROM1, PTGES, PTGS2, PTPN11, RAG2,
RAP1A, RBM45, RELA, RETN, RHD, RHOF, RIPK1, RIPK3, RIT2, RNASEL, RNF19A, RNF34, RO60, RRM2, S100A4, SARS1, SARS2, SERPINA1, SERPINA3, SERPINA7, SERPINB3, SERPINB4, SETBP1, SETD2, SGMS1,
SIRT1, SLC10A1, SLC12A9, SLC17A5, SLC4A1, SLCO1B1, SLCO6A1, SMARCA5, SMN1, SMN2, SOCS1, SOCS3, SON, SOX11, SPAG9, SPINT1, SPP1, SQSTM1, STAT3, SYCE1L, SYT1, TBX21, TCEAL1, TDO2, TFEB,
TGFA, TGFB1, TGFB2, TGFB3, THRA, TIMELESS, TIMP2, TIPARP, TIPE2, TLR2, TLR3, TLR4, TLR7, TLR9, TNF, TNFRSF4, TNFRSF9, TNFSF10, TP53, TP73, TREM2, TRIM21, TRIM55, TRIM63, TSLP,
TXN, TYRO3, UBE2D1, UBE2K, UGT1A1, UMOD, UROD, VASN, VDR, VEGFA, VIPR1, VPS4A, VTN, WNK1, XRCC1
